Gene set: 15377468-Table3
Species: Homo sapiens
Database: Harmonizome dataset GeneSigDB Published Gene Signatures
Study: PMID:15377468
Link: http://genesigdb.org/genesigdb/signaturedetail.jsp?signatureId=15377468-Table3
Set type: PubMedID
Association: gene-PubMedID associations by PubMedID of publication reporting gene signature
Measurement: association by data aggregation

Genes (29):
ABLIM1, ANAPC1, APLP2, APP, ASCL1, BIN1, BTG2, CAPZB, CCNY, CYFIP1, ITGB1, ITM2A, KMT2A, MAPKAPK2, MKNK2, MLEC, NASP, RTBDN, SCRN1, SLC35B2, SLC44A2, SMC3, SPTBN1, SRPRA, STK24,
TRIO, TTC17, TTLL12, YARS1
